Organism: Homo sapiens
Source: Harmonizome dataset InterPro Predicted Protein Domain Annotations
Set type: protein domain
Association: protein-protein domain associations by sequence similarity to domain signatures
Measurement: association by computational motif search

Genes (8):
MDH1, LDHA, LDHAL6B, LDHAL6A, LDHC, UEVLD, MDH2, LDHB

Gene set: Lactate/malate dehydrogenase, N-terminal
Link: https://www.ebi.ac.uk/interpro/entry/IPR001236
